Disease: oculoauricular syndrome
Species: Homo sapiens
Database: Rat Genome Database disease ontology annotations
Description: A syndrome characterized by microcornea, microphthalmia, anterior-segment dysgenesis, cataract, coloboma of various parts of the eye, abnormalities of the retinal pigment epithelium, and rod-cone dystrophy and a particular cleft ear lobule.
Identifier: DOID:0060482
Synonyms: HMX1-RELATED CONDITION; microphthalmia, microcornea, anterior segment dysgenesis, cataract, ocular coloboma, retinal pigment epithelium abnormalities, rod-cone dystrophy, and anomalies of the external ear; OCACS; SCHORDERET-MUNIER-FRANCESCHETTI SYNDROME
Parent terms: is a syndrome; is a Eye Abnormalities
Evidence codes: EXP inferred from experiment; IAGP association of genotype and phenotype; ISS sequence or structural similarity

Genes annotated directly (2):
- HMX1 (H6 family homeobox 1): EXP from CTD PMID:19379485; IAGP from ClinVar; IAGP from OMIM; 3 more
- FADD (Fas associated via death domain): EXP from CTD PMID:17656375
